Organism: Homo sapiens
Source: Enrichr library PFOCR Pathways 2023
Set type: genes read from a pathway figure of a published paper
Resource: https://pfocr.wikipathways.org/

Genes (9):
ACAT2 ACAT3 ENO1 ENO1B G6PD G6PDX GLUD1 IDH1 IDH2

Gene set: PMC3567093 F6
Study: PMC3567093
